vacuole (GO:0005773)
Caenorhabditis elegans, WormEnrichr library GO Cellular Component 2018

Set type: genes annotated to a Gene Ontology cellular component

Genes (25):
- alfa-1 (ALS/FTD Associated gene homolog)
- atg-9 (Autophagy-related protein 9)
- bgal-1 (Beta-galactosidase)
- bgal-2 (Glycoside hydrolase 35 catalytic domain-containing protein)
- C36E6.2 (Nbr1 FW domain-containing protein)
- C52B11.5 (NF-kappa-B inhibitor-interacting Ras-like protein 1)
- cln-3.1 (Battenin)
- cln-3.2 (Battenin)
- cln-3.3 (Battenin)
- epg-8 (MRG domain-containing protein)
- gldi-4 (ZZ-type domain-containing protein)
- lgg-1 (Protein lgg-1)
- nprl-2 (Nitrogen permease regulator 2)
- nprl-3 (GATOR complex protein NPRL3)
- pyp-1 (Inorganic pyrophosphatase 1)
- sqst-1 (ZZ-type domain-containing protein)
- sqst-2 (ZZ-type domain-containing protein)
- sqst-3 (ZZ-type domain-containing protein)
- sqst-4 (ZZ-type domain-containing protein)
- sqst-5 (ZZ-type domain-containing protein)
- T23G11.7 (HAUS6_N domain-containing protein;Vacuolar protein sorting-associated protein VTA1 homolog)
- tbc-12 (Rab-GAP TBC domain-containing protein)
- vps-41 (Vacuolar protein sorting-associated protein 41 homolog)
- Y34B4A.2 (UV radiation resistance-associated gene protein-like)
- ZK632.12 (uncharacterized protein)
